glycerophospholipid phospholipase A1 activity
Gallus gallus, Gene Ontology annotations

Catalysis of the reaction: a 1,2-diacyl-sn-glycero-3-phospholipid + H2O = a 2-acyl-sn-glycero-3-phospholipid + a fatty acid + H+. Note that the substrate has a diacyl group attached to the glycerol group.

Identifier: GO:0008970
Parent terms: is a A1-type glycerophospholipase activity
Aspect: molecular function
Evidence codes: IBA biological aspect of ancestor; IEA electronic annotation; ISS sequence or structural similarity

Genes annotated directly (6):
- LPL (lipoprotein lipase): enables, IEA; ISS; IBA
- LIPG (lipase G, endothelial type): enables, IEA; IBA
- PLA2G15 (phospholipase A2 group XV): enables, IEA
- ABHD1 (abhydrolase domain containing 1): enables, IEA
- LIPC (lipase C, hepatic type): enables, IEA; IBA
- ABHD3 (abhydrolase domain containing 3): enables, IEA; IBA

Genes annotated directly: enables, IBA (4):
HRASLS, LOC771362, PNLIPRP1, PNLIPRP3
